Macrophage, Skin, Myeloma
Mus musculus, CellMarker 2.0

Cell Ontology: CL:0000235
Papers: Combined BRAF, MEK, and CDK4/6 Inhibition Depletes Intratumoral Immune-Potentiating Myeloid Populations in Melanoma. Cancer immunology research 2020 (PMID 33303574)
Tissue: Skin
Condition: Myeloma

Marker genes (2):
- F480: experiment (PMID 33303574)
- Itgax (integrin alpha X): experiment (PMID 33303574)
